BT474
Homo sapiens, Harmonizome dataset CCLE Cell Line Gene Mutation Profiles

Set type: cell line
Association: gene-cell line associations by mutation of gene in cell line
Measurement: gene mutation by hybrid capture sequencing

Genes (158):
AAK1, ABCC3, ACVR2B, ADAM17, ADAM28, AFF3, AKAP12, AKAP9, AKT1, ALPK1, ALPK2, ARHGAP29, ATM, BCR, BRCA2, BRDT, BRIP1, BUB1B, CACNB2, CASP2, CBL, CDK11B, CDK8, CHD5, CHL1,
CIC, CLTCL1, CNTN6, COQ8A, CREB1, CREB3L2, CSMD3, CTNNA2, DACH1, DBN1, DMPK, DRD2, DSTYK, EEF1D, EIF4B, EIF4E, EPHA6, EPS15, ERCC6, ESR2, ETV1, FLI1, FN1, FSCB, GHR,
GRIA3, HERC2, HIF1A, HNF1A, HOXA13, HSP90B1, ICAM1, ILK, IRS1, ITGA10, ITGAV, ITPR2, KALRN, KMT2A, LAMA1, LATS1, LDLR, LRP2, MAF, MAML3, MAP2K6, MAP3K1, MAP3K11, MAP3K14, MAP3K8,
MAP4K3, MAPK1, MAPK10, MAPK13, MECOM, MGA, MINK1, MLH1, MLLT6, N4BP2, NAV3, NCAM1, NFIA, NFKB1, NFKB2, NIPBL, NOTCH4, NPM1, NPR1, NR1H2, NSD1, NSD3, NUMA1, OBSCN, PAK4,
PARP1, PAX3, PCDH15, PDE4DIP, PDGFRA, PER1, PEX5L, PGAP3, PIK3CA, PKMYT1, PKN1, PLAG1, PLD1, PML, PMS1, PPARA, PPM1E, PRKDC, PSKH1, PSKH2, RAD21, RAP1GDS1, RBBP8, RBL2, RECQL4,
RHOA, RIOK2, ROS1, RPS6KA3, RPS6KA5, RUNX1T1, SORL1, SPEG, SS18, STAT3, STK31, TBCK, TCF12, TEC, TEX14, TIE1, TLE1, TMEM123, TMPO, TNFRSF8, TNNI3K, TOP2A, TP53, TRPS1, TTN,
URB2, USP6, VEGFC, VPS13B, WNK2, WRN, WT1, ZNF423
